Set: KLE
Species: Homo sapiens
Database: Harmonizome dataset CCLE Cell Line Gene Expression Profiles
Set type: cell line
Association: gene-cell line associations by differential expression of gene across cell lines
Measurement: gene expression by microarray

High expression (518):
RAPGEF3, MYL7, PRAMEF12, YIF1B, PAK4, SARS2, LOC100506929, ACTN4, C19orf47, USF2, GJA8, GLIS3-AS1, UPK3B, CSH1, MRPS12, WFDC13, ADGRB2, CYP21A2, SMAD6, ECH1, RBM42, ADPRS, PSMD8, SIRT2, SERTAD3,
SDHAF1, DTX2P1-UPK3BP1-PMS2P11, RGS7, EIF3K, SLC48A1, BHLHE41, ZNF829, PSENEN, PDCD2L, COX6B1, EID2, SSPN, TSLIG3C, TMEM147, KCTD15, POLR2I, COMMD1, SERTAD1, ATG101, NFKBIB, SCN2B, LRRN4, C1orf53, GAL3ST3, LEMD2,
EPPIN, GH1, EMX1, ENDOU, CSH2, CSHL1, DPCD, EIF2B2, PSMC4, CEP89, WNT10A, CAPNS1, FBL, PEF1, POMGNT1, TUBA4B, FBXW4, SHKBP1, CCDC146, PEPD, TIMM50, TBCB, ZNF546, ALKBH6, RPS16,
FXYD7, PDE6A, AKT2, TLL1, MS4A12, LGALS14, SLC14A2, WDR62, ZNF565, SUPT5H, LOC729970, MED29, DMKN, PAF1, CRNN, EID2B, MICOS10, EMC9, LOC728485, CFAP410, AURKAIP1, RAI2, IDH3B, LIN37, ADAM21,
U2AF1L4, THAP8, RNF25, LOC729173, TNNT2, ZNF875, FLG, SPOCK2, WFDC11, PNOC, PLEKHG2, MRAS, MAGEA11, COL26A1, SLC22A14, TOE1, PDCL2, ZNF585A, LINC00113, FNDC10, CRB2, TGM4, AIF1L, ZNF793, C1QTNF7,
POP4, GPN2, TRIM50, FGF18, CALHM5, MIR99AHG, MST1, ERI3, EIF3I, MBLAC1, C1orf122, CAPZB, PDCD5, ITIH3, MUL1, USP25, RAB17, GIP, RASSF8, CLDN16, ZNF780B, FAM50A, ZNF599, MRPS6, DHDDS,
GRAMD1A, CDH22, TPK1, DNAJC11, CPA1, BBS9, SOSTDC1, FDX2, CLIC5, POTEKP, MALT1, RNF214, CILP, PRAMEF11, S100A10, OLFML1, C1orf50, GPI, SPX, TSPAN2, S100A13, UBE2J2, PITHD1, UBE2D4, FTSJ1,
BPIFA2, EPCIP, WTIP, ZNF607, MYL11, GUCY1B1, C19orf12, PLD3, LRFN1, CLEC4M, TPRG1L, SLC22A2, GLIS2, NAA10, MFN2, MTLN, TBX20, BCS1L, CCNA1, CRIP1, ETNK1, TNNC1, TMOD1, OIT3, ZSCAN4,
SMIM12, IFT43, ZNF567, DNAI7, INTS11, ERBB4, ANO2, ASPNAT, UBIAD1, LYPD1, TSACC, ADAMTS8, TFPT, CCNQ, CLC, CPNE4, FTCDNL1, APLP1, AFAP1L2, NME5, ACYP2, LIX1, CATSPERG, TXNRD2, KHDC1L,
LOC100506469, EMX2, PDPN, KRT75, WDPCP, KLF14, SUSD6, CDC37, TRAPPC3, DMAP1, DPH2, RASGRP4, LOC284798, LOC339166, NAV2-AS4, GALNT17, OR1F1, ZNF570, LINC00339, COPS9, LOC100507507, TBC1D25, ZNF527, ACTA1, COPZ1,
GSTM4, PRELID1, ETFRF1, WDR25, SYCE1, MRPL53, QTRT1, VWA1, NPM3, PDRG1, TMEM11, FOLR3, CDKL5, LRRC47, SPINT2, PSMB2, MECR, ROMO1, ABHD1, PXMP2, BEST2, GARRE1, SOX17, CXCR1, LOC100288911,
CDH6, DIABLO, BMP1, OR51M1, PCSK1N, LOC100271832, COX7C, NAXE, URI1, IL1R1, VPS16, PTGDS, MUS81, TTC39C, MORN5, MDH1B, SBSPON, ZNF569, MOG, ITGB8, CYP1A2, RRP1, CIMIP1, ELSPBP1, LINC01549,
SLC27A6, EIF3G, KRT82, FLJ13224, WFDC2, IL17RD, SMPDL3B, AKR7A2, TNNI1, NUBP2, NKPD1, WSCD2, UBXN11, KLHDC8A, PODXL, KRAS, HIGD2A, ZNF383, LOC643733, RER1, SLC9A3, CCDC24, SYNPR, LAMTOR5, SMCO1,
HAUS5, PRPF31, NHP2, WDR13, LSS, RASL12, UQCRQ, KCNK13, ZNF582, MIR3936HG, ABLIM1, ZNF507, SLC4A11, HEMK2, ZNF571, LDHB, SPON1, KAZN, KDM6A, GGN, CCNE1, UPK1B, BMX, ANKS1B, VIPR1,
TXNDC2, C1orf159, ZNF585B, METTL25, TEX261, NOXRED1, SZRD1, CSNK1G2-AS1, MGST2, HSPBP1, CFAP45, CA5BP1, BCAM, ZNF302, SEMA5B, DXO, EIF4E2, OPRPN, RPN1, SAMD4B, VCF2, SLC7A7, FSHB, LRMDA, DUSP15,
TAAR5, TSC2, FOXS1, EIF2B3, ZNF529, TMEM222, KCNK15, PPIH, ZNF780A, NOAZFP, EPHA2, ARHGEF15, NUAK2, LOC388882, PDXK, PARD3B, MFSD2A, SP8, FAM181B, MYLK2, SLC34A3, UBL7, SMPX, SLC35A2, NFKBID,
AMBN, KRTDAP, SUMO3, LYPD6B, GUCY2D, FOXC1, APOA1, PAPSS1, LCA5L, LINC00029, FGF23, COL16A1, ZNF771, KCNA7, RABGGTA, ABCA4, LGALS2, AFM, SLC25A4, RAP1GAP, C5orf46, B4GALT7, ZNF573, SDR39U1, KLK10,
ARID5B, LRRC3, HSD17B10, GABRA2, UTS2R, PRDM12, C2orf81, CPTP, KCNT1, FMOD, CEP85, TGM1, UROD, KRT80, TXNL4A, ASPG, ACTA2, MRPL4, LAGE3, ABHD16A, TEX55, FAAP24, YIPF2, ARMC3, GPATCH1,
RAB34, SSR4P1, CHCHD1, TSSK3, CDKN1C, SSC4D, SPRR4, IFT22, UNC5B, DMRTA1, SMR3B, GFAP, HDAC7, NPBWR1, COL27A1, TOM1L2, ATG4B, SIPA1L3, TTTY5, NRAD1, STK16, BOK, SLC9A2, KRT38, HGFAC,
PTPRR, NDUFA1, ANAPC15, WNT6, ALKBH7, LOC100130705, AHDC1, CYP4B1, DCDC2B, CCDC184, FBN3, SLIT3, HMGCLL1, CARNS1, VIPAS39, EMX2OS, SYT2, SOAT2, FMR1NB, SAV1, RIMS4, TMEM178A, ANKMY1, PPP1R13B, KRT6C,
USE1, MAP1LC3C, COA8, SLX9, SLPI, VSTM1, ANKH, ZSCAN5A, RASSF7, KCNJ12, WT1, RBP2, HMGCL, WT1-AS, TBC1D29P, SLC8A3, NRL, CABYR

Low expression (393):
SLK, UBR5, CLTC-IT1, TEX2, PPP6R3, TRPM7, MED13, MYSM1, WBP4, XRN1, ANKRD13D, USPL1, PUM2, RBM12B, SLF2, BTAF1, EXOC4, PCF11, UFM1, USP24, SETX, GBP6, HELZ, PLCZ1, CSPP1,
ZNF224, FAM91A1, ZC3H10, ZNF18, ANKRD12, AKAP11, AZIN1, FYB1, OR1J4, INTS6, PAN3, TOPORS, PHF20L1, NPEPPS, RSRC1, C1orf87, SMG1, METTL15, RNF6, ZHX1, SPAG9, FBXO46, CLEC4A, KMT2C, N4BP2L2,
TAS2R14, SNAP29, HNRNPUL1, SIGMAR1, CRLF3, GNA13, UBE2C, SLMAP, FNBP4, BLOC1S6, ASB7, RAB14, SERBP1, RSBN1L, P2RY8, GGNBP2, TCIRG1, CYTH1, DDX6, PDS5B, CDK8, LINC00312, RBM39, ADAM11, NCOR1,
TMEM87A, FCGR2B, TRIM4, ARFGEF1, LOC100133039, SETD5, LILRA1, SUPT20H, YWHAZ, C8orf44, ZNF644, HAPSTR1, FAM149B1, RIOK2, HMGXB4, PRDM10, ZC3H11A, REDIC1, KMT2A, INTS2, TBK1, RHOT1, SRSF11, ZNF451, NUP58,
APPBP2, ZFC3H1, ZMYM5, SPCS2, EDEM3, MON2, MPHOSPH8, VPS13A, KPNB1, MYPOP, COX19, HNRNPF, EIF3A, CTR9, FRYL, FNDC3A, ASAP1-IT1, PRPF38B, BLOC1S3, PAPOLG, MTDH, GOLGA1, LRRC40, YTHDC1, CLK1,
TAF2, FAM76B, TEX26-AS1, FAM227B, TAOK1, C1QTNF6, IREB2, MAST3, ZNF283, PIP4P2, NEDD4, AKAP10, USP33, MAP2K4, RMI1, USP8, NKTR, DIS3, KIDINS220, SUPT7L, PDP2, OPA1, ARID3A, ZSCAN29, FPGT,
UBE3A, RFC1, ATAD2B, LOC440704, C1GALT1, INO80D, XPO4, RPS19, MTMR6, TMF1, ARHGAP12, WSB1, VPS13B, NAA16, ZFP91, LNPK, SHOC2, UBXN4, THUMPD1, CASP8AP2, TUT7, AIFM2, XPOT, TMEM68, ZNF22,
MALAT1, VIRMA, TNKS2, CUL4A, ZNF230, PCMTD1, IPO7, PRPF39, TPP2, OR5K1, XKR4, VPS36, ZDHHC6, ARHGEF7, CEP120, AGO4, VCPIP1, ZNF227, RPUSD4, STX16, NUMBL, MS4A5, LCOR, VEZF1, NMRK2,
AUH, DNAJC3, RABGGTB, EHBP1L1, GNE, ADAM17, SPRYD7, AP5Z1, MED4, TRMT13, FRA10AC1, ZBTB7A, RICTOR, DSTNP2, AP4E1, PSMA3-AS1, CCNL1, RPS6KB1, GAPVD1, CALCOCO2, RBAK, ATG12, NCOA2, RAD23B, LENG8,
USP47, COG6, CRAMP1, ECD, ATP13A3, BIRC6, CMBL, TUG1, BASP1-AS1, OTUD3, ANKRD10, NOS3, PDS5A, ZNF746, CCDC117, CDR1, TRIM33, HNRNPK, WASHC5, WNT5B, GPCPD1, CLEC12B, ZDHHC20, GPSM2, TBL1XR1,
PTPN5, DMAC2, CREBZF, MDM4, BUB3, ROCK2, UHRF2, EXOSC8, SNORA25, NBR1, ALG5, CDK12, RNF139, NCBP1, SS18L1, MTRF1, CSMD3, PICALM, GGA3, MAPK6, PHOX2B, RREB1, RSF1, TAF5, UBR1,
DENND4C, EMC2, ABHD2, CLTC, LRIG2, DSPP, LIFR-AS1, LRRC37B, CKAP2, HPS4, BTBD10, UBXN7, ABHD13, IFI30, HOOK3, ZNF143, CCDC43, USP15, CRYGS, ITPKC, SMC6, OBI1, PGLYRP2, ZNF45, VPS26B,
RNF169, EDDM3A, RNF111, WAC, TUBGCP5, ARHGAP35, ARID4A, CNTRL, RAD21, SUFU, GEN1, MICU2, RPS27L, MTMR4, ZNF547, PDCD6IP, FBXO3, UVSSA, TAOK3, BOD1L1, ZNF576, AKAP8, SETDB2, KBTBD6, TRA2A,
GPATCH8, HYCC2, ADGRB3, ZMYM2, LINC03122, NSRP1, AEBP2, JMJD1C, PRKAR1A, USP6, ZNF106, ACAP2, ACOX1, CMPK1, CUL5, YWHAG, KMT2E, TTC33, IFT88, SLC7A6, ZFR, PSPC1, C9, FAM53B, GANC,
PAX7, NIPBL, UPF3A, HSDL2, RBMXL1, GNRH1, MYO9A, SNX30, CCDC77, PCDHB16, SPG11, MIER3, TARDBP, MIGA1, GPR18, RNFT1, NRDC, APOC3, LIG4, IQCE, ERI2, CDC14C, CAB39, DNAJC3-DT, UFL1,
CHD1, ZFAND5, ASXL2, MYCBP2, RNF13, RBBP5, NUFIP2, RAP2A, KDM5A, ZNF12, ZNF280D, PHF2, ZNF180, LUC7L2, PROSER1, PRP4K, ZNF876P, STRIP2
